Set: positive regulation of oocyte development (GO:0060282)
Species: Caenorhabditis elegans
Database: WormEnrichr library GO Biological Process AutoRIF Predicted zscore
Set type: genes predicted for the term from their co-expression with genes already linked to it

Genes (200):
neg-1, H04D03.2, F45F2.10, pup-2, F31F6.3, K11H3.8, rskn-1, F54E12.2, D1044.6, cbd-1, meg-1, par-3, rcor-1, nemp-1, cyld-1, C16C8.12, rga-3, srdf-3, cdc-25.1, ufd-3, glh-2, K12D12.5, maph-1.2, kin-4, ima-1,
xnd-1, sqv-7, T10C6.7, C27D9.1, puf-3, F54D11.3, rnp-8, cyp-31A5, R07B7.2, spn-4, inpp-4B, wago-1, C27C12.3, wdr-20, mrp-4, C06A1.4, F23D12.2, gex-5, tcc-1, cpb-3, egg-5, ptr-2, memi-1, Y56A3A.16, pgap-1,
car-1, zwl-1, gfat-1, mex-5, puf-10, hxk-1, perm-1, acs-13, wago-4, clk-2, cgh-1, rml-1, aka-1, chs-1, ubxn-6, sel-5, samp-1, F43D2.2, nos-1, puf-8, plk-3, sqv-1, cyb-2.2, mrp-7, hrpk-1,
nefr-1, elli-1, C14B1.7, npp-7, cpar-1, C50E3.5, inx-22, T24D1.3, cpg-2, F31F6.1, rmh-1, abi-1, oops-1, puf-6, F56C9.6, mex-1, gldi-5, kca-1, zipt-7.1, lotr-1, snpc-1.2, cpg-3, rad-54.L, T01C3.3, cye-1,
ima-2, egg-6, R04D3.3, rme-2, daf-18, ppm-1.A, puf-7, C16C10.1, egg-1, T05H10.1, R119.1, Y57A10A.31, glp-1, F31F6.2, vha-7, K09E3.7, cdc-48.1, ptc-1, gyg-2, ZK616.5, gln-5, num-1, F56C9.3, spe-39, npp-9,
K11H3.4, Y41D4B.4, Y43E12A.3, Y65A5A.2, W06B4.1, pygl-1, lin-41, R06C7.2, gld-4, ntl-2.2, sqv-5, puf-5, gla-3, npp-14, mip-2, apx-1, marc-3, deps-1, mre-11, hpo-40, lin-45, gfat-2, set-14, wee-1.3, F19B10.5,
F55A11.7, zyg-11, T11G6.5, hrde-1, mip-1, uba-1, dagl-2, cyb-2.1, picc-1, oma-2, F41H10.3, orc-1, cpg-1, gtbp-1, gld-1, gls-1, gld-3, ent-5, egg-2, dgtr-1, daz-1, C50B6.3, memi-2, B0432.8, maco-1,
W08F4.3, cyp-31A2, T13F2.6, parp-1, sumv-1, mex-6, rev-3, T19B4.5, dab-1, egg-3, memi-3, usip-1, puf-11, cey-2, cey-3, tdc-1, acly-2, sun-1, wdr-5.3, ced-3, C01F1.6, egg-4, chin-1, Y59A8B.21, zif-1
